Organism: Homo sapiens
Source: Enrichr library Enrichr Submissions TF-Gene Coocurrence
Set type: genes that most often occur with a transcription factor in gene lists submitted by users
Resource: http://amp.pharm.mssm.edu/Enrichr

Genes (299):
ABCA1 ABLIM1 ABTB3 ADAM12 ADAMTS1 ADAMTSL1 ADCY1 ADGRL2 ADGRL3 AFF3 AHNAK AKAP12 AKAP6 ANK1 ANK2 ANK3 ANKS1B ARHGAP20 ATP2B2 ATP2B4 ATRNL1 AURKB AUTS2 BACH2 BCL11A
BCL11B BHLHE40 BMPER CACNA1A CACNA1C CACNA1E CACNA2D1 CACNA2D3 CADM1 CADPS CADPS2 CAMK1D CCND2 CD44 CDH11 CDH13 CDH2 CDH4 CDK14 CDKN1A CELF2 CELSR1 CHD6 CHL1 CHN2
CHST11 CLSTN2 CNTNAP2 COL12A1 COL18A1 COL1A1 COL4A1 COL4A2 COL5A1 COL6A3 COLEC12 CREB5 CRIM1 CSMD1 CTNND2 CXCL10 CXCL12 CYRIA DAB1 DCLK1 DDR2 DGKI DLC1 DLG2 DLGAP1
DLGAP2 DMD DOCK4 DPP6 DPYSL2 DPYSL3 DST DUSP4 EBF1 EDIL3 EFNB2 EGFR EGR1 ELMO1 ENC1 EPAS1 EPHA3 EPHA4 EPHA7 EPHB1 ERBB4 ETS1 FAT3 FAT4 FBLN2
FBN1 FBN2 FBXO32 FGFR1 FLRT2 FLT1 FN1 FOS FRAS1 FRMD4A FRY FZD9 GABBR2 GABRB3 GALNT17 GAS7 GFRA1 GPC6 GRAMD1B GRIA1 GRIK2 GRIN2A HDAC9 HHAT HIVEP3
HMCN1 HOOK1 HOOK2 IGF1 IGF1R IGFBP3 IGFBP4 IGFBP5 ITGA9 ITPR1 JAG1 JUN KALRN KCNMA1 KIAA1217 KIF26B KIF5C KIT LAMB1 LGALS12 LIMCH1 LMO7 LPAR1 LPL LRIG1
LRP1 LSAMP LTBP1 MAGI1 MAP1B MAP2 MAST4 MCC MECOM MEF2C MICAL2 MMP2 MRTFA MYLK MYO10 MYT1L NAV1 NAV2 NAV3 NBEA NCALD NCAM1 NCKAP5 NCOA3 NEDD4L
NEGR1 NFASC NFIA NFIB NPR3 NRCAM NRG1 NRP1 NRP2 NRXN1 NRXN3 NTM NTN1 NTRK2 NTRK3 OPCML PAPPA PCDH7 PCDH9 PCDHB16 PDE10A PDE1C PDE2A PDE4B PDE4D
PDGFRA PDZD2 PHACTR1 PLCB1 PLPP3 PLXNA1 PLXNA2 PLXNC1 PMEPA1 PODXL PRDM16 PREX1 PRG2 PRICKLE1 PRICKLE2 PRKCA PRKCB PRKCE PRKG1 PROX1 PRUNE2 PSD3 PTP4A3 PTPRD PTPRG
PTPRM PTPRN2 PTPRT PXDN RAP1GAP2 RBFOX1 RBMS3 RELN RIPOR2 RNF150 ROBO1 ROBO2 RORA RUNX1T1 RYR2 SDK1 SDK2 SEMA3A SEMA3C SEMA5A SEMA6D SERPINB8 SETBP1 SFRP1 SH3PXD2A
SHANK2 SLC4A4 SLC8A1 SLCO3A1 SLIT2 SLIT3 SMIM29 SORBS1 SORBS2 SORCS2 SORL1 SOX5 SPOCK1 SPON1 SRGAP3 ST3GAL1 SULF1 SULF2 SVEP1 SYNE1 SYNPO TANC2 TCF4 TENM2 TENM4
TGFB2 TGFBR3 THBS1 THSD4 THSD7A TIAM1 TIMP3 TINAGL1 TMTC1 TNC TNIK TNS1 TNS3 TRIO TSPAN18 UNC5B VCAN XYLT1 ZBTB16 ZBTB20 ZEB2 ZFHX3 ZFPM2 ZNF462

Gene list: PLXNA4
